Organism: Homo sapiens
Source: Probes & Drugs

Targets (11):
- FBXO3 (F-box protein 3): biochemical pActivity 4.75
- GAA (alpha glucosidase): biochemical pActivity 6.75
- KDM4E (lysine demethylase 4E): biochemical pActivity 4.85
- KMT2A (lysine methyltransferase 2A): biochemical pActivity 4.45
- L3MBTL1 (L3MBTL histone methyl-lysine binding protein 1): biochemical pActivity 4.4
- LMNA (lamin A/C): biochemical pActivity 4.95
- MAPT (microtubule associated protein tau): biochemical pActivity 4.8
- MEN1 (menin 1): biochemical pActivity 4.45
- POLB (DNA polymerase beta): biochemical pActivity 4.45
- RECQL (RecQ like helicase): biochemical pActivity 4.4
- TGR: biochemical pActivity 4.45

Compound: WAY-311311
